Organism: Homo sapiens
Source: MSigDB 2026.2.Hs, GO biological process

Members (64):
- AKIRIN2 (akirin 2)
- BCL2 (BCL2 apoptosis regulator)
- BMI1 (BMI1 proto-oncogene, polycomb ring finger)
- BTK (Bruton tyrosine kinase)
- CD27 (CD27 molecule)
- CD320 (CD320 molecule)
- CD38 (CD38 molecule)
- CD74 (CD74 molecule)
- CD81 (CD81 molecule)
- CHRNB2 (cholinergic receptor nicotinic beta 2 subunit)
- CLCF1 (cardiotrophin like cytokine factor 1)
- DDRGK1 (DDRGK domain containing 1)
- EPHB2 (EPH receptor B2)
- FCRL3 (Fc receptor like 3)
- GPR183 (G protein-coupled receptor 183)
- HMCES (5-hydroxymethylcytosine binding, ES cell specific)
- IL10 (interleukin 10)
- IL13 (interleukin 13)
- IL2 (interleukin 2)
- IL21 (interleukin 21)
- IL4 (interleukin 4)
- IL5 (interleukin 5)
- IL6 (interleukin 6)
- IL7 (interleukin 7)
- INPP5D (inositol polyphosphate-5-phosphatase D)
- IRS2 (insulin receptor substrate 2)
- KMT5B (lysine methyltransferase 5B)
- KMT5C (lysine methyltransferase 5C)
- MAD2L2 (mitotic arrest deficient 2 like 2)
- MEF2C (myocyte enhancer factor 2C)
- MIF (macrophage migration inhibitory factor)
- MLH1 (mutL homolog 1)
- MMP14 (matrix metallopeptidase 14)
- MSH2 (mutS homolog 2)
- NCKAP1L (NCK associated protein 1 like)
- NFATC2 (nuclear factor of activated T cells 2)
- NOD2 (nucleotide binding oligomerization domain containing 2)
- PAXIP1 (PAX interacting protein 1)
- PCID2 (PCI domain containing 2)
- PMS2 (PMS1 homolog 2, mismatch repair system component)
- PRLR (prolactin receptor)
- PTPRC (protein tyrosine phosphatase receptor type C)
- RIF1 (replication timing regulatory factor 1)
- SASH3 (SAM and SH3 domain containing 3)
- SH3KBP1 (SH3 domain containing kinase binding protein 1)
- SHLD1 (shieldin complex subunit 1)
- SHLD2 (shieldin complex subunit 2)
- SHLD3 (shieldin complex subunit 3)
- SPI1 (Spi-1 proto-oncogene)
- SYK (spleen associated tyrosine kinase)
- TCF3 (transcription factor 3)
- TFRC (transferrin receptor)
- TGFB1 (transforming growth factor beta 1)
- TIRAP (TIR domain containing adaptor protein)
- TLR9 (toll like receptor 9)
- TNFRSF13C (TNF receptor superfamily member 13C)
- TNFRSF4 (TNF receptor superfamily member 4)
- TNFSF13 (TNF superfamily member 13)
- TNFSF13B (TNF superfamily member 13b)
- TNFSF4 (TNF superfamily member 4)
- TNIP2 (TNFAIP3 interacting protein 2)
- TP53BP1 (tumor protein p53 binding protein 1)
- VAV3 (vav guanine nucleotide exchange factor 3)
- XBP1 (X-box binding protein 1)

Gene set: GOBP_POSITIVE_REGULATION_OF_B_CELL_ACTIVATION
positive regulation of B cell activation
Exact source: GO:0050871
